microRNA set: PINK1
Species: Homo sapiens
Database: miEAA, miRTarBase mature

microRNAs (2):
- hsa-miR-27a-3p
- hsa-miR-27b-3p
